Cell type: Inhibitory neuron, Auditory cortex
Species: Mus musculus
Database: CellMarker 2.0
Cell Ontology: CL:0008029
Papers: High-Throughput Mapping of Long-Range Neuronal Projection Using In Situ Sequencing. Cell 2019 (PMID 31626774)
Tissue: Auditory cortex
Condition: normal

Marker genes (1):
- Gad2 (glutamic acid decarboxylase 2): experiment (PMID 31626774)
